Transcription factor: CTCF (part 1 of 2)
Species: Drosophila melanogaster
Database: UniBind robust binding sites
Method: ChIP-seq peaks with a well-placed motif match, within 500 bases of a transcription start site

Genes with a site, most supported first (5984):
CG11334, CG11333, snoRNA:Psi28S-3342, 412{}63, pogo{}65, CG13689, Nhe3, lectin-28C, Mtpalpha, G6{}4588, CG3358, E(Pc), RpS11, Lap1, Syn2, IM18, CG10332, CG13896, CG42268, Poc1, Ogdh, INE-1{}5846, BS{}5861, bcd, CG17734,
CG5214, Sur-8, CG14321, INE-1{}4750, eIF3d1, Axn, RpS28a, Gycbeta100B, CG12236, Rubicon, lncRNA:CR42657, CG1354, waw, bbx, ebi, AP-2alpha, CG31928, CG3104, RpS21, Pgant4, retm, frj, Fkbp59, INE-1{}6238, Vm32E,
Fam92, stc, crp, pkaap, BuGZ, LSm7, CG5790, CG10947, Dpit47, Adf1, CG13192, PheRS-m, snoRNA:Or-CD4, velo, Aps, lncRNA:CR44715, lncRNA:CR44717, Pop2, eIF2beta, Pdi, fal, pzg, H{}2194, Csp, nxf4,
CG2993, sgll, mir-34, FBtr0304500_df_nrg, FBtr0472729_df_nrg, CG10038, CG14903, Acsx2, Rlip, INE-1{}6233, Fancm, InR, Obp99b, dco, Dlic, rtv, INE-1{}5882, Tpst, CG46311, INE-1{}3531, RpS19a, Rok, htk, INE-1{}4976, Tak1,
Septin1, asRNA:CR44969, salr, prd, asRNA:CR44592, CG10600, INE-1{}4026, lncRNA:CR45360, Myd88, CG1648, CG34033, Cyp6a22, Pcf11, INE-1{}5657, Lamtor2, CG30120, lncRNA:CR44503, tRNA:Glu-TTC-1-5, snoRNA:185, exu, galla-1, CG9344, CTCF, Quasimodo{}6174, OXA1L,
lncRNA:CR44361, CG6928, INE-1{}3275, Serinc, CG42495, ftz-f1, lncRNA:CR45939, INE-1{}4715, CG12974, INE-1{}2028, CG9855, mtd, Rsbp15, stumps, CG31279, tRNA:Thr-AGT-1-4, CG7785, CG15025, CG6195, CG31220, 1360{}5722, CG3337, Nelf-A, Irk1, CG15536,
Tlk, CG3556, CG11444, CG33177, lncRNA:CR44662, RpL37-1, wcy, INE-1{}4899, IFT52, COX5B, beat-IIIc, Oli, lncRNA:CR44410, Alp12, CG13085, pogo{}808, CG6329, CG8306, HnRNP-K, lncRNA:CR44782, CG13293, PGRP-LA, scramb1, CG12520, CG6878,
tzn, CSN3, CG11456, CG6345, Xrp1, VhaAC39-2, Nepl16, His2Av, ball, Raf, Rala, Hgsnat, Ptpmeg2, mud, lncRNA:CR44831, lncRNA:CR43289, lncRNA:CR43838, INE-1{}1984, INE-1{}2002, Nin, Bub1, PDZ-GEF, Cpr, Pez, Spn28Db,
Cpr31A, lncRNA:CR44875, Vha68-1, CG16852, Rab14, l(2)34Fd, lace, H{}401, lncRNA:CR45138, INE-1{}1600, roo{}1602, CG34054, lncRNA:CR45312, Gp150, dpr20, CG9018, ACXD, Eaf6, CG13288, Mp, lncRNA:CR44539, Pka-C3, GXIVsPLA2, fax, CG32195,
COX6AL2, kug, CG3698, INE-1{}2722, CG1090, S{}1207, pogo{}1228, Ufl1, CG1943, CG31517, CG6184, snRNA:U6:96Ab, snRNA:U6:96Ac, CG31076, mIF2, FeCH, lncRNA:CR46248, png, PsGEF, N, CG32700, Prx2, fiz, INE-1{}3105, Polr1B,
CG11885, CG13692, CG9044, lncRNA:CR43604, lncRNA:CR44583, CG34106, beat-IIIa, CG31688, INE-1{}4787, Mtp, INE-1{}5330, lbm, lncRNA:CR44313, lncRNA:CR44366, stj, Pms2, lncRNA:CR44458, CG33465, Alk, CG43066, tRNA:Gly-GCC-1-9, CG30122, tRNA:Trp-CCA-2-2, asRNA:CR46005, CG12355,
Mbs, SecCl, atk, INE-1{}5147, asl, S{}1235, INE-1{}5775, tRNA:Val-CAC-1-1, sr, TfIIA-S, INE-1{}2249, RpS7, CG31008, RhoGAP100F, INE-1{}5408, ovo, lncRNA:CR44833, hwt, jockey{}117, Eo, Idh3a, CoRest, CG11601, asRNA:CR46262, PGAP2,
CG5126, Tgt, Spindly, IFT57, Hacd2, CG2121, lncRNA:CR44279, INE-1{}3559, CG8490, tRNA:His-GTG-1-3, GLaz, shot, Toll-7, E(bx), mthl10, Tie, BS{}945, dpr6, mib1, CG42544, mtSSB, Cdk2, mir-995, FBtr0304199_df_nrg, FBtr0304200_df_nrg,
CG5886, CG14545, CG4293, fz3, CG3638, INE-1{}3556, fz4, Gip, Gmap, eas, lncRNA:CR45005, lncRNA:CR45006, CG17258, lncRNA:CR43857, muc, blood{}472, INE-1{}5257, nemy, RpL18A, MESR4, dve, Cdc37, CG6983, Ufd1, NaPi-III,
CG32107, Dab, Lasp, CG43954, CG7692, Atox1, R1A1{}1124, CR33294, HB{}1183, aux, Karybeta3, Snx3, CG8087, INE-1{}4012, Nha2, mrt, Appl, Mlc-c, Pop1, mir-3645, FBtr0309643_df_nrg, Cdc7, CG3226, HP5, Evi5,
eag, CG9030, rictor, galectin, Rim2, Ugt36A1, for, Cks30A, Trx2, INE-1{}6186, Top2, nrv3, accord2{}1996, Cr1a{}6066, Stalker4{}6107, Act42A, CG12159, L, Sec61beta, CR43105, Hmgs, Vha44, rdgBbeta, grh, asRNA:CR45270,
hppy, CG30403, Golgin245, Eglp3, Alg3, CG13917, dlt, alpha-Spec, MsR1, Cip4, mRpS6, vvl, Galphai, Gug, simj, Abl, nudC, Pep, Ugt316A1, Sfxn2, polo, R1{}RR48395, CG1307, bel, trbd,
dmt, CG12818, Bruce, Vha55, Paip2, Atx2, Zip89B, CG7675, cic, CG4360, CG5180, DPCoAC, Sar1, CG34375, Ugt303B2, msi, CG15517, Sap-r, Fw3{}5488, ewg, CG3777, SkpA, Hmt4-20, mRpL33, norpA,
FBtr0309644_df_nrg, CG3566, CG3847, Sxl, CG9806, X11Lbeta, Tis11, lncRNA:CR33963, l(1)G0469, FBgn0259700, Fim, raskol, Socs16D, Ulp1, G4{}5439, INE-1{}2470, Creld, Ipk2, cold, dock, CG3862, S, ast, NTPase, toc,
slmo, IPIP, CG11050, l(2)k09022, CG34132, SmE, Sirup, Su(var)205, CG17855, GlcAT-S, hoip, Fatp1, Dlg5, CG4970, Vha68-2, Su(H), chif, ScpX, CG17597, ssp3, RpL30, lncRNA:CR43607, CG42238, G5{}492, Cyt-b5,
lncRNA:CR44209, Cul1, pnut, lin, Roe1, CG8531, Kank, snoRNA:Or-aca4, Mapmodulin, CG5726, nopo, mir-11182, FBtr0472930_df_nrg, GstE3, CycB, Eglp4, egl, Pym, CG4612, Brca2, Argk2, Spt20, stwl, Gbs-70E, Taf4,
CG7728, CG4174, CG13380, tRNA:Pro-CGG-2-3, Capr, CG42637, Gyc76C, SREBP, CG14187, Pc, M6, Glg1, mub, Ubc6, Mms19, kra, Rm62, twr, agt, Alh, Sgt1, CG9801, Nasp, lncRNA:CR43130, aqz,
Jupiter, FBgn0263740, FBgn0263755, Tm1, alpha-Man-IIb, ss, alt, CG7655, nanos, CG11779, Sirt2, Adss, r-l, aus, CG5346, CG33111, eIF4G2, jigr1, Tsp96F, CG42813, CG9986, Jasper, cindr, Zmynd8, heph,
MTPAP, inc, CG2841, tko, sgg, cib, Vsx1, Snx27, lin-52, Pat1, pod1, C3G, ND-75, btd, ras, stx, CkIalpha, NFAT, g, AMPdeam, CG5877, goe, CG8173, CG15814, Spt7,
CrebB, Ubqn, dome, Hers, unc, CG15445, frtz, Rab5, Rtnl1, CG14022, Ndf, RpL7, Ripalpha, cmet, Doc{}365, CycE, mRpL4, Dhc36C, mEFTs, Socs36E, cyst, CG10462, Nf-YB, cad, CG8679,
Df31, Trap1, Glo1, kermit, Lpin, CCT8, AIMP1, PAN2, Pdk, dmpd, lola, CG30020, CG12391, CG42336, Oda, SmD3, Dp, Fsn, mam, Hsc70-5, CG8617, Cpsf160, ttv, dup, SRPK,
mrj, asRNA:CR43898, Dolk, Orai, imd, Dp1, lncRNA:CR44506, CG11180, FAM21, Arms, HmgZ, Snp, qkr58E-2, px, CG11362, robo1, CG13540, TM4SF, spag, CG42568, DnaJ-60, RpL41, NaCP60E, CG2790, CG12851,
gsb-n, DIP2, wac, klar, BORCS6, Gale, Usp10, Psa, Eip63E, CG14990, Src64B, CG10576, sncRNA:CR43603, CG43163, foi, GstO1, CG11658, FBgn0261353, FBgn0261381, CycA, Mpcp2, AGO2, CG12713, CG5151, INE-1{}3441,
MED19, Indy, INE-1{}5164, asf1, alphaSnap, lncRNA:CR45677, CG10565, lost, lncRNA:CR45187, eIF3f1, S{}1208, CG14657, Cdep, lncRNA:CR45588, Kat60, SecS, Sec23, CG10286, CG1965, Mcm2, Atg13, Kcmf1, tgo, tws, CG17230,
CG14710, MBD-R2, l(3)L1231, eff, Set, Irc, CG14304, Stat92E, bon, Pus1, meigo, CSN6, SMC1, jar, mld, CG6695, wdb, NSD, Doa, Usp1, Cnx99A, alph, CG7824, RpL32, CG7943,
aralar1, zfh1, Ptx1, CG1544, svr, su(w[a]), 412{}12, Rilpl, wapl, CG3071, rst, bi, CG15771, rux, Nrg, Caf1-180, Dna2, Kap3, CG34348, hop, Tim8, Ptp10D, CkIIbeta, CG1998, Set2,
NetA, CG9164, mRpL3, hang, CG9784, Nup153, mbt, if, CG7101, COX6B, CG18809, CG33932, Rpp20, lncRNA:CR45465, dod, Usp2, drongo, lncRNA:CR44060, CG15356, Axud1, Drp1, CG31957, l(2)k05819, RpL27A, eIF4A,
Kr-h2, Daxx, Sec61alpha, lncRNA:CR45463, RpL36A, dachs, Pka-C1, TTLL4A, salm, Sfmbt, CG5439, CG43925, tRNA:Pro-AGG-1-2, vig, asRNA:CR44866, grp, squ, INE-1{}3318, Pde11, brat, drl, CG10165, sky, CG43739, Hr39,
INE-1{}2225, Mondo, Dm88{}4852, Vha16-1, Bap170, phtf, CG3420, INE-1{}3032, INE-1{}3049, Orc1, lig, Cul4, udd, CG30349, CG8230, Nt5c, Not1, CG30015, rho-7, Lac, Dh44-R2, achi, CG17574, AspRS, Nmda1,
CG13324, cnn, Golgin97, AGO1, RN-tre, Prosap, ReepB, asRNA:CR44368, cg, mRpS16, lncRNA:CR45277, Asx, U3-55K, CR43186, Rho1, CG6426, pAbp, Ttd14, slim, prod, Hacl, dgt3, Prosalpha3, CG9752, TAF1C-like,
MESK2, qkr58E-1, CG4294, RpS16, Mthfs, Mmp1, Usp15-31, INE-1{}3392, rno, emc, JMJD5, Gr61a, Pcyt1, CG32313, RpL28, eIF1, snoRNA:Or-CD11a, CG32264, ida, DnaJ-1, Rcc1, Cln7, pst, Sec63, pbl,
mus301, Setx, Shc, Atat, MTF-1, RpS9, Ubc4, SH3PX1, Atg1, Srrm1, RpS4, Plp, roq, CG3764, CG6664, UQCR-Q, CG46525, CG7430, Chmp1, lncRNA:CR32027, l(3)76BDm, Usp32, Rab8, Pss, CG3634,
Targ2, CG10512, Targ1, AcCoAS, CG7458, INE-1{}2152, IleRS, SPoCk, 1360{}6368, tub, INE-1{}3797, srl, eIF3a, CG1074, CtsF, asRNA:CR44019, Itpr, CG2926, MTA1-like, CG2182, asRNA:CR44093, jagn, CG1105, CG10055, snRNA:7SKa,
lds, CG10445, Ibf1, rump, Ras85D, Rlb1, Calr, Dhc1, Art4, Invadolysin, wkd, CG6923, CG43062, COX5A, glo, Not10, CG11608, PolQ, Npc2b, Afti, ATPsynE, Kpc1, CG42542, Cp190, nsl1,
Hel89B, FBgn0038421, CG10340, CG5292, lute, osa, Nnk, FBgn0259704, FBgn0259705, Dys, Orp8, EloB, H, SNF4Agamma, E2f1, CG31145, Rpt5, RanBP3, Spps, CG13609, BRWD3, CG31125, ssh, GlnRS, RIOK2,
IntS12, Lerp, ro, T48, Ets97D, pll, TfIIA-L, woc, l(3)mbt, larp, CG33203, jockey{}1450, ca, ncd, Atg16, Nlp, Nph, Sry-delta, Dyrk3, Cadps, G9a, CG3038, spdi, RpL22, lncRNA:CR44966,
CG43867, CG32812, Rab27, mei-38, sta, a6, Grp170, spoon, CG4119, Sirt4, MCTS1, PpV, CG17717, CG14434, CG4615, sdt, LysRS, Hecw, nej, Tango5, p24-1, CG1492, regucalcin, Lsm12a, Agpat1,
mew, CG43737, Top1, cerv, CG7872, CG9281, CG15601, Gbeta13F, vap, CG12698, CG9902, INE-1{}4180, Helena{}4937, Diedel3, Cdc42, pico, Mnr, Dd, CG1486, wap, R1A1{}6567, robo2, CG15362, Pgk, Pif1,
CG31776, Psf2, Secp43, ND-B8, CG4230, CG9154, CG9175, mmy, milt, Gdi, lncRNA:CR46454, crol, rho-6, bun, Pect, CG31729, CenG1A, CG15279, BicC, CG45084, CG4455, Hyls1, CaBP1, Tpr2, lncRNA:CR44994,
CLIP-190, Dif, GCS2beta, Fas3, MESR3, Polr1D, pr, neb, CG17486, INE-1{}3204, lncRNA:CR46477, FB{}5071, mariner2{}5092, scaf, Strica, jing, Rab2, Mob4, Eb1, Tsp42Ef, CG11141, Drat, Gdap2, Nop17l, CG17977,
pdm3, Su(var)2-10, Rab32, CG8298, CG13151, Sin3A, lncRNA:CR30055, sug, mRpL53, CG33155, ckn, aPKC, CG8414, Cdk4, lncRNA:CR43650, CG8950, Mov10, Prosalpha5, OstDelta, asRNA:CR44416, Fkbp12, par-1, Fem-1, tRNA:Gly-GCC-1-13, tud,
asRNA:CR44724, cv-2, Ip6k, Rae1, Vrp1, mei-S332, Ppa, lncRNA:CR44762, CG9896, CG13551, lncRNA:CR44784, eIF2Bdelta, roh, Mtmr6, pita, apt, CG3163, CG4049, CG3253, Reg-5, asRNA:CR43257, CG6845, fwd, trio, CG9205,
MEP-1, CG32280, Ythdc1, CG12010, Yod1, Srp54k, Gen, kri, S6k, Tnpo, Sf3b6, dikar, smid, SMSr, CG6638, Fhos, CG5068, RpS17, vsg, tna, scyl, Mob2, Syx13, CG10171, bbg,
CG7272, S{}AGO2[S1008], CG13055, l(3)73Ah, asRNA:CR45895, Exn, CG34250, Nedd4, CG5577, asRNA:CR45175, MYPT-75D, lncRNA:CR45433, S{}1056, Rt1b{}5272, Rpn1, lncRNA:CR45973, CG5199, Nubp2, Pcif1, skd, Pdss2, P5CDh1, Hem, Chro, Mes2,
mir-9388, FBtr0445496_df_nrg, FBtr0445497_df_nrg, CG9795, CG9776, ctrip, CG14658, CG2519, lncRNA:CR44933, CG10098, lap, Nlg3, CG11737, tRNA:Tyr-GTA-1-8, CG8036, CG9393, Vps45, MED6, Naa80, snoRNA:Psi18S-1275, RpS29, Art1, Tsp86D, SelR, RpL24-like,
put, His4r, mor, Manf, CG14879, Sf3a1, bdwf, Patr-1, Mps1, Prx5, FBgn0264751, Vha100-2, CG31122, fray, CG7694, Ino80, bnl, Srp14, RpS30, Mvl, CG3308, lbe, PolA1, AdipoR, RNF220,
CG7029, pnt, Nup98-96, CG13603, CG5902, Pisd, Atg6, ash2, puf, Lnk, CG5913, gro, amon, CG6295, roo{}1430, CG5934, BOD1, Brd8, Cisd2, Trc8, kay, tmod, dj-1beta, PlexB, ATPsynbeta,
CG11076, INE-1{}3945, lncRNA:CR45474, CR46417, CG16989, CG11398, Ocrl, eIF2Bepsilon, ph-d, Pgd, CG2924, brv3, Pi4KIIIalpha, vilya, CG18508, CG2930, CG3626, mir-982, mir-303, FBtr0304271_df_nrg, FBtr0304529_df_nrg, FBtr0472740_df_nrg, kdn, CG3918, CG42340,
CG34417, Nf-YC, xit, Hira, RpS14b, Ubr3, His3.3B, RpS28b, Gga, CG17841, Neb-cGP, CG1628, BTBD9, Atg8a, feo, CG1637, Ran, NdufV3, dlg1, Tango10, Usp7, sncRNA:204, mus101, Mrgn1, rut,
HDAC6, CG9114, jockey2{}141, CCT6, mRpS30, CG12395, dpr18, UQCR-14, Cyp1, SNRPG, mthl1, upd2, betaCOP, tRNA:Pro-CGG-2-1, CG6961, S6KL, Pvf1, CG8010, Pfrx, Abcd3, HERC2, Rpt6, INE-1{}6146, R1A1{}6564, jockey{}277,
asRNA:CR44987, CG3164, kis, Stip1, ush, Spp, rempA, CG13949, CG14339, PolrMT, Got2, Bacc, Rbp9, Thor, stai, Tig, CG31637, CG31635, Tango1, CG4497, CG4502, RapGAP1, Pp2A-29B, CG17292, asRNA:CR45341,
Pen, Pten, gny, Lrr47, Reps, l(2)gd1, CycY, Rh5, bru2, SC35, kek1, beta'COP, CG9302, Smg5, PRL-1, EndoGI, Cyt-c-p, glu, CG5131, msl-1, Swip-1, CG10492, Pax, RtcB, sick,
H{}1612, La, 1360{}4718, Arpc2, CR43158, Max{}5289, dia, Rhau, CG9331, CG31626, step, Marf1, vlc, ap, SCAP, lncRNA:CR46075, ubl, koi, Dscam1, CG11127, wech, CG1598, HisT, DCTN4-p62, sax,
rnh1, drosha, stmA, Sting, Vamp7, Mef2, CG12128, lncRNA:CR44294, 14-3-3zeta, Galphao, Prosbeta5, dgo, en, Zip48C, Cam, lncRNA:CR43900, CG13155, CG8818, CG8569, fra, Iswi, CG8778, ZnT49B, CG42663, Taz,
mRpL18, Psc, Su(z)2, beta4GalNAcTA, phyl, Rpn6, Arf6, tun, Rif1, sli, Dg, mRpL34, spin, CysRS, CG42837, Lipt1, Dek, eIF3c, Ubc10, CG5033, Nup75, CG42518, MED9, CG5721, GEFmeso,
MFS14, hts, mei-W68, jockey{}858, CG8929, MFS16, CG9485, twz, CG13501, CG44249, CG2852, lncRNA:CR44763, CG42741, wmd, snoRNA:Psi18S-176, lncRNA:CR44805, eIF6, asRNA:CR45928, Cpes, CG5569, SERCA, Nop60B, Slik, SiaT, Lcp9,
CG3594, CG3776, RpL19, Pdk1, RabX6, CG9166, Ptp61F, cue, CG12104, RpL23A, Spn, dos, Mrtf, Asciz, Hsp83, CG32276, gry, lncRNA:CR43626, Fie, Ubi-p63E, ens, axo, TM9SF3, scny, Bre1,
tant, Jon65Ai, sfl, Vps8, MCU, form3, eco, CG32369, Idh, Unr, ergic53, Cdc6, CG4080, phol, CG3552, asRNA:CR45873, CG3434, CG44838, Prps, asRNA:CR45121, RasGAP1, CG10809, CG11811, FoxK, mRpL2,
lncRNA:CR44714, Sgs3, CG7394, CG7368, SCaMC, snoRNA:Me28S-A774b, RpS12, Nprl3, upSET, Hsp110, asRNA:CR42871, CG7011, fwe, Diap1, CR18217, Arts, Baldspot, Lmpt, Rbp6, Eip74EF, CG18135, fz2, CG9300, Ltn1, Deaf1,
Fibp, Rbbp5, eRF1, Prim2, FBgn0036998, CG32428, Spc105R, HIPP1, CG11523, INE-1{}2700, CG1092, G6{}3774, cpx, INE-1{}3661, INE-1{}3802, H{}4523, 1360{}4536, Hus1-like, cno, Prosbeta2R2, CG1116, Enoph, Hph, Pi4KIIalpha, Dph4,
RpL13A, Spec2, elm, MED27, SmD2, alphaTub84B, Tailor, CG2656, alpha-Est1, CG17816, ArgRS-m, grn, Ada2b, stck, Mkk4, Cks85A, RpL34b, CG8132, hyd, TAF1B, Nuak, jumu, Mcm5, CG5276, CG14721,
DNAlig3, Prosalpha2, Past1, CG11686, sqd, flfl, su(Hw), CG3505, Sap47, Mhcl, Akt, abd-A, lncRNA:CR46036, CG7215, vib, Aptx, MED25, Tbc1d22, Smyd5, Idi, AP-2sigma, cnc, mbc, CG31140, CycB3,
CG11791, Ssadh, plum, scrib, Men-b, CG18766, lncRNA:CR46085, dsd, asRNA:CR46104, eIF4E6, CG1951, Ptp99A, Wdr24, IntS11, CG15514, RpS8, wts, CG1542, Zwilch, tw, TRAM, CG3719, CG11596, usp, Vinc,
yin, Fas2, FBtr0472795_df_nrg, CG32767, Rnp4F, Shmt, Mipp2, Nep1, Top3beta, wuho, CG14442, CG43736, CG3040, unc-119, Atg5, Dok, Pdp, Rab39, Gclc, Trxr1, Trf4-1, CG12081, Moe, rdgA, Nost,
CCT2, c11.1, BCL7-like, lncRNA:CR45541, CG45060, ZAP3, CG2887, PPP4R2r, spri, CG2202, Uba5, CG2247, CG1703, CtsB, amrt, inaE, Prp16, CG14411, pdgy, CG8944, Mvd, Graf, Polr3A, Paf-AHalpha, sordd1,
CR44383, Myb, CG46440, Nipsnap, disco-r, CG32576, caz, mRpL22, CG6023, Bx, CG6891, CG14200, asRNA:CR44340, CG14220, CG12702, Nup205, sw, RhoGAP19D, Rab21, Pino, aop, sau, Sec24CD, Atxn7, lilli,
lncRNA:CR44747, bowl, Ncoa6, lncRNA:CR44985, CG13982, eya, homer, Rca1, Rab30, Caper, wg, Ziz, Rack1, Megf8, Acbp1, D12, Chrac-14, CG9515, Trp1, Ubc2, RpL9, Pex19, eRF3, MRP, CG9932,
Arpc1, Orc5, lncRNA:CR44974, ChLD3, CG17928, AspRS-m, osi, CG5043, lncRNA:CR44904, EMC5, swm, Ctu2, CG10949, snRNA:U4:39B, CG3651, I{}6055, Nubpl, CG40191, CG17528, gypsy12{}1911, Cndp2, CG34200, ZnT41F, INE-1{}5643, lncRNA:CR44127,
I{}5736, EcR, geminin, sced, chk, CG45092, asRNA:CR44169, coro, Corin, Rpt1, CG46385, CSN4, Lnpk, ptc, Ggamma1, MrgBP, tsu, Rme-8, CG8026, CG45085, mir-14, FBtr0304459_df_nrg, FBtr0472715_df_nrg, asRNA:CR45281, lncRNA:CR46257,
CG1513, tea, oys, COX7C, RpLP0-like, CAP, RanBPM, trsn, Pef, CG11883, wde, CG12935, Nop10, mms4, Polr2E, shn, CG13220, CG13185, cuff, pds5, Prp8, Den1, ox, Dgkepsilon, Nacalpha,
bic, CG44341, AQP, CG4627, mEFTu1, Echs1, tum, Uba3, conv, Sps1, CG30197, INE-1{}5641, CG10139, ave, CG10265, row, Prosbeta1, Rrp42, Sema2a, snoRNA:U3:54Ab, CG30103, icln, RhoGAP54D, fab1, CG33981,
EMRE, sbb, Sik3, CG15118, CG15111, CG11961, CalpA, hrg, 18w, side-VIII, otp, CG10543, Egfr, CG30289, GlcT, RpL23, YME1L, asrij, Nup214, ReepA, Fib, CG3085, Art7, CG43659, levy,
shu, ytr, gbb, Sox14, Gpat4, mRpS17, ocm, bs, Pof, CG33228, pain, CG2811, zip, Tudor-SN, mRpL17, CG13893, lncRNA:CR42719, lncRNA:CR43334, CG32483, CG13907, scf, ND-ACP, CG7991, Rap1, Aprt,
Svil, Non2, CG11537, mir-282, FBtr0304175_df_nrg, FBtr0472726_df_nrg, ZnT63C, CG14971, snRNA:U11, Chd64, RfC4, Claspin, shep, l(3)psg2, mthl2, lin-28, Sse, zpg, Rexo5, lark, qm, Rac2, lqf, CG7457, Pdp1,
CG8281, Pop4, CG7565, mkg-p, Tpt, hry, CG6511, CG32022, dally, Mcm7, hay, CG34001, CG42535, chrb, INE-1{}2637, CG14130, RpL10Ab, snoRNA:Psi18S-920, Rpt4R, yps, ArfGAP1, eyg, Ptp69D, SmD1, Adk2,
Liprin-beta, Vps36, Ptip, HGTX, RecQ5, dlp, ome, Mgat4a, Tsen34, CG7656, RhoGAP71E, Agpat3, UQCR-C2, CG9705, Eip75B, lncRNA:CR45937, lncRNA:CR32218, Nca, CG7646, Su(var)3-3, SCCRO4, Pex23, trbl, Uhg8, CG11396,
CG3618, Pka-R1, Tirant{}1073, Tsr1, Aef1, CG7139, beta-Man, INE-1{}3619, INE-1{}3806, tacc, atms, Cerk, lncRNA:CR44103, RpL35A, mia, Rga, CG18048, gzl, CG31248, tRNA:Gly-TCC-1-1, CG14610, alpha-Est10, SLIRP2, CG11970, neur,
D1, TrpRS, Vps16A, CG8861, Aduk, pasi2, p23, MtnA, CG8500, Glut4EF, CG6325, Tpc1, CG14696, Leash, Tctp, CG4820, RpS25, CG6791, Elp1, Csk, Taf12, Ho, CG6908, GstD1, Pp1-87B,
grsm, Spc25, CG31342, CG17327, CG7518, CG44194, timeout, CG31337, Hrb87F, Dip-B, E5, Rrp6, CG33331, CG33332, CG4338, CG45218, lncRNA:iab8, P5cr-2, wrd, 14-3-3epsilon, CG7156, Mekk1, Hs6st, CG4390, mdlc,
Syp, CG17271, RhoGAP93B, Oga, ETHR, lncRNA:Hsromega, INE-1{}5764, pre-mod(mdg4)-Y, pre-mod(mdg4)-X, pre-mod(mdg4)-AD, pre-mod(mdg4)-AE, pre-mod(mdg4)-W, pre-mod(mdg4)-V, pre-mod(mdg4)-U, pre-mod(mdg4)-E, mod(mdg4), CG6656, Idh3b, CG6015, Fadd, CG45099, pit, CG34376, Efa6, CG17625,
Gclm, unk, tRNA:Leu-CAA-2-3, RpS19b, CG5854, Gdh, Miro, Rox8, Tsc1, GatB, Rrp5, Dis3, CG5746, Pp1alpha-96A, Cftr, CG13625, atl, Wsck, tok, CG13630, lili, CG34150, Osbp, Nmnat, Gnpat,
E(spl)mbeta-HLH, CG5447, PolA2, CG31064, Hmu, Gr98d, Klp98A, Tusp, Apc, yem, Ctl2, stg, CG2310, Diedel, Gycalpha99B, CG7582, CDase, CG1750, spn-F, pasha, ttk, CG1910, Pur-alpha, Tdg, lncRNA:CR43958,
1360{}1533, CaMKII, INE-1{}3409, CG13373, ebo, Roc1a, INE-1{}5267, INE-1{}5271, MED22, Atf3, CG32813, rush, prage, trr, CG4313, csw, ND-B14.5A, fs(1)Yb, CG2701, dnc, Mnt, Parg, CG3009, CG4041, IntS6,
Act5C, Rpt4, mldr, CG2059, bys, sn, Upf2, CG1571, CG2116, CG18262, lawc, CG12123, oc, CG11294, Lim1, Rbm13, CG10962, AP-1gamma, CG7065, alpha-Man-Ia, CG2889, nocte, Imp, Hsp60A, CG1737,
CG43155, bif, Vlet, PhKgamma, Amun, CG10347, Nrd1, CG1847, sicily, Upf1, Ten-a, CG1824, Tomosyn, Chpf, MFS10, Bap60, CG12096, sno, CG11590, CG14414, Prp5, sd, shi, Ranbp16, INE-1{}3547,
Tob, Prosalpha4, kat80, sl, eIF2alpha, Ubr1, CG8611, Ada3, Taf8, CG7326, RhoGAP18B, Mec2, CG8034, out, mRpS14, Naa15-16, RpS10b, Ranbp21, Elys, CG14229, Tc1{}172, INE-1{}5577, Coa7, U2af38, Ent1,
cbt, lwr, nAChRbeta3, Ets21C, Ptth, Gsc, kraken, CG4291, MFS3, lncRNA:CR45717, Tango14, capt, chinmo, CG17660, mRpL48, Wdr62, Npc2a, CG9886, daw, CG9641, CG3165, snRNA:LU, ND-B14.5B, CG15414, Drgx,
Reph, Naprt, CG3036, CR45716, CG8892, CG34126, Pgant5, CG5828, Hel25E, Lam, CG11034, bchs, chic, ifc, Pfas, mir-966, FBtr0304482_df_nrg, FBtr0472778_df_nrg, epsilonCOP, KFase, CG9547, Aatf, CG17378, nop5, Hrb27C,
CG5149, gudu, LanB1, mts, Snoo, pes, CG13096, SoxN, tai, IP3K1, Npc1a, Prosalpha6, SamDC, da, Vha16-5, CG12299, CG6700, ATPsynG, RfC38, CG4751, CG6287, CG33695, dgt2, zuc, vir-1,
lncRNA:CR42746, Sirt1, DnaJ-H, Sec71, noc, osp, beat-Ia, dac, mtgo, tweek, lncRNA:CR44392, Polr2J, CG15141, dl, lncRNA:CR46204, cass, kel, RpS26, ncm, Faf2, Nedd8, Nak, Tango6, Acn, CG17343,
CG17544, Rab9, spi, CdGAPr, CG10466, barr, nesd, RtGEF, snoRNA:Me28S-C2645a, Uhg3, brun, Fs(2)Ket, vari, Nthl1, INE-1{}5331, Itgbn, Nhe2, pths, E2f2, Mpp6, asRNA:CR44911, l(2)k14505, mir-4974, FBtr0309632_df_nrg, FBtr0309633_df_nrg,
Gr39a, INE-1{}4059, CG2201, CG2225, tsh, lncRNA:CR43765, Gprk1, d4, baggins{}5698, BubR1, tRNA:Arg-ACG-1-1, mim, CheB42c, Tsp42Ea, CG30159, Dhx15, INE-1{}3052, INE-1{}3053, p47, Aldh-III, boca, Vps13, blow, U2A, Gapdh1,
PolZ1, CG30377, CG8726, Optix, Nup50, Asap, lncRNA:CR44276, rgr, gcl, CG14767, diver{}782, ana2, CG13751, babo, INE-1{}3579, snoRNA:Psi28S-2949, Uhg4, Prp38, shrb, prel, ced-6, lncRNA:CR45321, Camta, lncRNA:CR43651, Map60,
hebe, CG1663, eIF3j, Pka-R2, Caf1-105, CG11777, psq, CG33144, lncRNA:CR44299, luna, Cpr47Ec, CG9062, Sod3, inv, tou, pyr, ERp60, eEF1alpha1, Mppe, SkpB, Smyd4-4, EndoG, asRNA:CR45264, CG8520, Dyb,
vg, CG13319, Spt-I, AGBE, Pex13, fsd, lncRNA:CR45278, lncRNA:CR44206, drk, mars, Syngr, Ctf4, CG8067, Rcd1, pea, Sdb, RpS23, CG8613, hbs, CG8155, bdg, Diap2, bug, Shark, Khc,
CG33017, CG5065, RalGPS, G5A{}6193, Tes, veil, Patronin, cyp33, sub, pogo{}843, Naus, Ote, Ntan1, MFS15, CG15097, CG15117, cora, SdhA, CG7744, tapas, MED8, Mgat1, asRNA:CR44653, qsm, Nnf1a,
CG9945, Hil, sktl, Sou, shg, mago, Tmtc3, Magi, CG9406, Xbp1, Xpd, Pu, Sdc, Tim10, Ppcdc, CG42496, CG42497, CG34029, CG9304, CG11474, NtR, GM130, a, Vps35, snoRNA:Me18S-C1968,
ari-2, Liprin-gamma, Rtf1, lncRNA:CR44759, CG4610, CG13531, CG3788, Dcp-1, Pde8, CG5532, ken, Pask, Phm, HSPC300, snama, betaTub60D, Rpn8, Ir60b, Letm1, CG4622, Orc4, FBgn0265193, asRNA:CR43466, CG15861, CG3770,
gol, lncRNA:CR45805, Atac3, mthl9, CG1233, Cdc5, ebd1, lncRNA:CR43883, Nt5a, Ctr9, Myo61F, Mettl2, PIG-Wb, Gk2, dre4, CG1146, Tet, PAN3, snRNA:U5:63BC, Alg2, Girdin, CG17746, CG14968, Strip, eIF5B,
Scsalpha1, Gr63a, Lamtor4, Sc2, CG11593, wit, Ras64B, Rop, Ero1L, VhaM9.7-c, ImpL2, CG46460, Syx17, TP53INP, bc10, mad2, SP1173, wrm1, wrm2, akirin, CG7546, nmo, ERR, Atg18a, CG13671,
Cpsf6, CG13667, rhea, pix, Use1, UGP, Klp67A, CG4452, eIF4E1, CG4022, Cpsf5, CG42526, CG3408, I-2, CG6707, CG46387, Rbfox1, ND-13B, klu, CG43693, CG6310, Mocs1, Ube3a, CG7600, Dyro,
mir-4968, FBtr0309721_df_nrg, FBtr0472833_df_nrg, Apt1, crim, Pi3K68D, ssp, app, vih, sowah, CG11279, trn, CG10222, flr, Rgl, Sox21a, fz, CG34039, asRNA:CR44843, Helz, mnd, Tollo, Phs, CG10516, Brr2,
Hip14, CG5235, ClC-c, Smn, CR43727, tra, snRNA:U12, sina, Papst2, scaf6, rogdi, CG7564, Sgf11, CG32202, Nufip, Atg3, RpL26, Rnf146, Pitslre, CG4042, park, Targ3, ebd2, barc, Syx7,
TfAP-2, CG11247, eIF2A, jim, X{}1597, X{}1606, 297{}3807, lncRNA:CR46475, Cr1a{}1607, INE-1{}4532, Cr1a{}5145, gypsy8{}5279, 1360{}6371, Cont, CG31522, asRNA:CR43629, Gmppb, opa, Prosbeta7, PEK, CG14671, CG12746, Atu, Madm, Sym,
CG2017, Pak, CG42724, CG9727, Zif, Dfd, Ref1, e(y)2b, Gld, Syt4, Taf7, EMC1, Prat, CG10435, CG9630, asRNA:CR44291, Cenp-C, pyd, ATP6AP2, ps, Kap-alpha3, Son, lncRNA:CR45029, lncRNA:CR43459, Irp-1B,
Rrp46, Cap-H2, cu, SdhC, KP78b, KP78a, sals, sea, fabp, prd1, HisCl1, GCC185, svp, CG5196, Hsp70Ba, Men, pic, Elp6, Dic1, primo-1, CG31495, rdx, CG3061, CG12402, cv-c,
CG7987, Meltrin, CG7530, Nup93-2, VhaPPA1-1, obe, pxb, glob1, Rbf2, CG32856, pnr, Mic26-27, CG5916, CG6006, lncRNA:CR45637, lncRNA:CR45638, tara, pad, SF2, ema, CG42232, nonA-l, Abd-B, CG14312, CG8064,
l(3)05822, Dlc90F, fru, Ppcs, Vha13, Mrm2, Ire1, CG4733, ClpX, Fancd2, RpS20, CG7044, pre-mod(mdg4)-C, pre-mod(mdg4)-AB, pre-mod(mdg4)-AA, pre-mod(mdg4)-O, pre-mod(mdg4)-N, CheB93a, glec, SKIP, Rpn7, Rassf, CenB1A, RNaseMRP:RNA, Pli,
GluProRS, Rab7, CG5986, CG18428, eIF4EHP, CG13605, CG5510, mask, lncRNA:CR44092, Orct2, Uck, crb, CG6454, Esyt2, asp, CG13631, polybromo, CG11771, Ythdf, bai, CG11790, vig2, Alg9, Nup358, CHKov1,
Doc{}CHKov1[Doc1420], Fur1, Vps33B, mir-92a, FBtr0304336_df_nrg, FBtr0472719_df_nrg, Tnks, RASSF8, RpL27, Nf1, Ald1, CG6420, CG31075, spz, CG5938, bigmax, tau, mino, lncRNA:CR45566, Gp93, wdn, Pkc98E, Slu7, Bicra, Cul5,
Vha100-1, dgt6, Rpn2, Dr, ATPsyngamma, yata, Rnb, dgt1, CG15535, mRpS18C, CG2224, jdp, ATPsynC, mir-4949, FBtr0309655_df_nrg, FBtr0309656_df_nrg, CG12054, CycG, nero, sip3, betaGlu, gw, CG18273, CG3156, Sec22,
CG3704, mus81, CG14629, ssx, AMPKalpha, CG14795, deltaCOP, mRpL16, arm, moody, CG4281, CG4199, CG16903, Unc-76, mir-3641, FBtr0309629_df_nrg, FBtr0309630_df_nrg, trol, Klp3A, Spg7, CG3939, Tip60, tyf, GlcAT-I, CHOp24,
Cbp80, Torsin, Pp2C1, CG15784, Rab18, jockey{}3023, raptor, asRNA:CR44959, Spx, CG3198, RpL17, tRNA:Phe-GAA-1-2, lncRNA:CR44895, nonC, CG14435, Tmf, Cph, brk, ct, RpS14a, Dhdds, fs(1)h, sni, CG12065, Arfrp1,
lncRNA:CR44517, fh, Zpr1, CG44532, Dsor1, Zdhhc8, Hex-A, flw, Psf3, lncRNA:CR44766, CG15211, Tirant{}5840, CG1582, Rpt3, SrpRalpha, Klp10A, l(1)10Bb, Gapvd1, nod, ATP7, Rab40, CG42258, CG15742, CG1640, Rbp1-like,
Tim9a, CG11178, Ndc80, BthD, tth, Grip91, lncRNA:CR42861, CG11095, mamo, CG14406, CG5541, ND-B18, CG6299, mh, sun, disco, roo{}143, nonA, CG9992, CG4239, Cdc50, rngo, FBgn0267912, CG32573, CG42512,
CG13001, RhoGAP15B, CG5004, X11L, stas, CG8326, ND-24, corolla, unc-4, CG7536, scu, kairos, INE-1{}4916, Dora, CG7332, Flacc, CG7556, CG7914, CG14194, CG32536, CG32537, INE-1{}5594, Alr, Rab35, Pp4-19C,
cactin, Cyp6v1, asRNA:CR45466, CG1532, CG1529, Ntf-2, X{}6014, gypsy12{}6129, 412{}6131, peng, mst, ATbp, Sam-S, Gs1, CG11617, Tbc1d15-17, smo, CG17078, asRNA:CR45366, lncRNA:CR46258, Nle, CG3662, Tfb4, Vps29, Charon,
CG4896, CG5001, Eno, CG17646, Su(dx), lectin-22C, CG10874, Eogt, dpp, oaf, Slh, Tmtc1, Hrs, CG9643, alpha4GT1, Prp40, Sf3b2, CG17219, FASN1, Hydr2, CG9663, E23, lncRNA:CR43928, CG31777, cutlet
